# phosphoribosylglycinamide formyltransferase activity

Organism: Aspergillus nidulans FGSC A4
Source: Gene Ontology annotations
Aspect: molecular function
Evidence codes: IBA biological aspect of ancestor; IEA electronic annotation

Catalysis of the reaction: 10-formyltetrahydrofolate + N1-(5-phospho-D-ribosyl)glycinamide = tetrahydrofolate + N2-formyl-N1-(5-phospho-D-ribosyl)glycinamide.

Genes annotated directly (1):
- ANIA_10753 (phosphoribosylglycinamide formyltransferase): enables, IBA; IEA

Identifier: GO:0004644
Parent terms: is a hydroxymethyl-, formyl- and related transferase activity
